Organism: Candida albicans SC5314
Source: Gene Ontology annotations
Aspect: biological process
Evidence codes: IGI genetic interaction; IMP mutant phenotype

Genes annotated directly (15):
- ASH1 (DNA-binding transcription repressor): acts upstream of or within, IGI PMID:12581351
- CDC5 (polo kinase): acts upstream of or within, IGI PMID:12581351
- CPH1 (homeodomain family transcription factor): acts upstream of or within, IGI PMID:12581351
- CPH2 (Cph2p): acts upstream of or within, IGI PMID:12581351
- EFG1 (KilA-N domain-containing central transcriptional regulator EFG1): acts upstream of or within, IGI PMID:12581351
- GLE1 (nucleoporin): acts upstream of or within, IGI PMID:12581351
- HMO1 (Hmo1p): acts upstream of or within, IGI PMID:12581351
- HST7 (mitogen-activated protein kinase kinase): acts upstream of or within, IGI PMID:12581351
- MAC1 (Mac1p): acts upstream of or within, IGI PMID:12581351
- MCM1 (transcription factor): acts upstream of or within, IGI PMID:12581351; IMP PMID:12581351
- SNF5 (Snf5p): acts upstream of or within, IGI PMID:12581351
- STP1 (Stp1p): acts upstream of or within, IGI PMID:12581351
- SWI1 (Swi1p): acts upstream of or within, IGI PMID:12581351
- TEC1 (transcription factor TEC1): acts upstream of or within, IGI PMID:12581351
- WOR1 (transcription factor WOR1): acts upstream of or within, IGI PMID:12581351

GO term: positive regulation of pseudohyphal growth by positive regulation of transcription from RNA polymerase II promoter
Any process that activates or increases the frequency, rate or extent of pseudohyphal growth by activating or increasing the frequency, rate or extent of transcription from an RNA polymerase II promoter.
Identifier: GO:1900461
Parent terms: is a positive regulation of transcription by RNA polymerase II; is a positive regulation of pseudohyphal growth
